Set: TARSL2
Species: Homo sapiens
Database: Enrichr library BioPlex 2017
Set type: proteins that physically interact with the named protein or belong to its complex
Resource: http://bioplex.hms.harvard.edu/

Genes (15):
ING2, IQCN, EIF4E2, LARS1, SDCBP, BATF3, KARS1, NMI, ALDH3B1, RASSF7, DNA2, CCDC102B, RARS1, FERMT1, AIMP1
